# spiracular chamber

Organism: Drosophila melanogaster
Source: Alliance of Genome Resources curated wild-type expression

Epithelial tube that connects the spiracular branch 10 derived from the dorsal trunk to the embryonic/larval posterior spiracle. At one end, it is lined with cuticular threads call filzkorper, covered in oily secretions from the spiracular gland. At the other end, the chamber divides into 3 flattened branches that terminate at the surface as three major spiracular openings.

Genes expressed here (5):
- Cad74A (Cadherin 74A): (embryonic stage 14, RNA in situ) PMID:17113384; (embryonic stage 15, RNA in situ) PMID:17113384
- Cad96Cb (Cadherin 96Cb): (embryonic stage 15, RNA in situ) PMID:17113384; (embryonic stage 14, RNA in situ) PMID:17113384
- Cad88C (Cadherin 88C): (embryonic stage 15, RNA in situ) PMID:17113384; (embryonic stage 14, RNA in situ) PMID:17113384
- ems (empty spiracles): (embryonic stage 12, in situ reporter) PMID:17323106; (embryonic stage 15, in situ reporter) PMID:25305143; 1 more
- grh (grainy head): (embryonic stage 15, in situ reporter) PMID:17323106; (embryonic stage 14, in situ reporter) PMID:17323106; 1 more

Further genes annotated to more specific terms (2):
- Mp (Multiplexin)
- trh (trachealess)

Identifier: FBbt:00000426
Synonyms: atrial chamber; felt chamber; spiracular atrium
Parent terms: is a epithelial tube; part of embryonic/larval posterior spiracle
Child terms with annotated genes: filzkorper (3)
